Set: Adenosine Triphosphate
Species: Homo sapiens
Database: Enrichr library IDG Drug Targets 2022
Set type: protein targets of a drug or compound
Resource: https://drugcentral.org/

Genes (21):
- AK2 (adenylate kinase 2)
- GPR17 (G protein-coupled receptor 17)
- HSP90B1 (heat shock protein 90 beta family member 1)
- HSPA1A (heat shock protein family A (Hsp70) member 1A)
- HSPA8 (heat shock protein family A (Hsp70) member 8)
- JAK2 (Janus kinase 2)
- MAP3K7 (mitogen-activated protein kinase kinase kinase 7)
- MAPKAPK2 (MAPK activated protein kinase 2)
- P2RX1 (purinergic receptor P2X 1)
- P2RX2 (purinergic receptor P2X 2)
- P2RX3 (purinergic receptor P2X 3)
- P2RX4 (purinergic receptor P2X 4)
- P2RX5 (purinergic receptor P2X 5)
- P2RX6 (purinergic receptor P2X 6)
- P2RY1 (purinergic receptor P2Y1)
- P2RY11 (purinergic receptor P2Y11)
- P2RY13 (purinergic receptor P2Y13)
- P2RY2 (purinergic receptor P2Y2)
- P2RY4 (pyrimidinergic receptor P2Y4)
- TRAP1 (TNF receptor associated protein 1)
- TRPM4 (transient receptor potential cation channel subfamily M member 4)
